Organism: Drosophila melanogaster
Source: Gene Ontology annotations
Aspect: biological process
Evidence codes: IBA biological aspect of ancestor; IDA direct assay; IMP mutant phenotype; ISS sequence or structural similarity

Genes annotated directly (5):
- CG14043 (uncharacterized protein): involved in, ISS
- jar (jaguar): involved in, IDA PMID:20592219
- Miro (Mitochondrial Rho): involved in, ISS; IBA
- Pink1 (PTEN-induced putative kinase 1): involved in, IMP PMID:22396657
- didum (dilute class unconventional myosin): involved in, IDA PMID:20592219

Further genes annotated to more specific terms (10):
Aplip1, Arp1, Arp10, CG8004, DCTN1-p150, Dhc64C, fh, Khc, Marf, milt

GO term: mitochondrion transport along microtubule
The directed movement of a mitochondrion along a microtubule, mediated by motor proteins.
Identifier: GO:0047497
Synonyms: mitochondrial migration along microtubule; mitochondrial transport along microtubule
Parent terms: is a establishment of mitochondrion localization, microtubule-mediated; is a organelle transport along microtubule
Child terms with annotated genes: axonal transport of mitochondrion (11)
